Organism: Homo sapiens
Source: ChEA3 tissue library, lymphatic
Content: genes co-expressed with the factor in samples of this tissue

Co-expressed genes (300):
C5orf47, RP11-278C7.2, RP11-525G12.1, ATG12P2, MIA3, FOXD4, KLK4, MAGEA2B, SPDEF, AMD1, CXADRP2, C1orf116, CLDN8, TMPRSS2, SORD, KRT8P29, ARHGAP42P1, RP11-40A7.2, UGT2B28, CARTPT, CLGN, KLK3, SNX18P1Y, ABCC4, SYCE3,
RP11-599B13.9, KLK2, CYP4F30P, ACACA, RP11-726G23.12, AC018865.11, RP11-566K19.11, HES6, TRIM49D1, TMEM125, RP11-15B17.2, OR8G3, UGT2B24P, SNX18P2, RP11-140C18.2, NCAPD3, ABHD2, CLDN12, TRIM49D2, SP9, NKX3-1, TRIM53AP, CHRM1, RP11-566K19.8, TRIM53BP,
CSAG1, CYP4F27P, RPL12P20, MBOAT2, USP24P1, GAGE13, LIMCH1, COX7B2, OR8F1P, DNASE2B, RNF225, CYSRT1, PGBD4P8, GLYATL1, RP11-32B5.2, DHCR24, CENPN, KB-1562D12.3, RP11-173G21.1, ODC1, PLPP6, ACSL3, FOXD4L5, FASN, KLKP1,
MAGEA12, GPR158, FAR2P4, CYP2C19, KRT8, RP1-39G22.4, C9orf152, GTF2IP3, PGM3, STK39, IGHV1OR15-6, ARHGAP42P2, ENDOD1, CREB3L4, MPC2, ECI2, COX6CP15, SNX18P25, PHF2P2, SLC45A3, STEAP1, TP53TG3B, ELOVL7, STYXL2, ARFGEF3,
LAMA3, RP11-137L10.5, RP11-700F16.2, OR52E7P, CH17-38B12.4, GNMT, KCTD10P1, RP11-20I6.1, RP11-1315F8.2, USP54, OR8B1P, SPCS2P3, GAGE12F, GAGE12G, KB-1562D12.2, AC067940.1, PEX10, POTEI, MAGEA3, RAB6C-AS1, BBS4, SAR1B, AC124312.1, SACK1A, H4C10P,
MAGEA6, KLF2P3, SORD2P, OR52E4, PLA2G4F, VCY, VCY1B, HOMER2, DBI, SMS, TAFA4, MAGEC2, FADS2, MAOA, ZNF812P, MTND6P12, CALR4P, TP53TG3F, RP11-341B24.3, ZG16B, JPT2, DBT, PLPP5, IFIT1P1, MTND3P2,
STX19, CLDN7, MESP1, AC133551.1, ZNF519P2, HPRT1P1, OR52Q1P, RHOU, POTEE, RAB6D, RP11-26J3.4, MTND5P31, HMGB3P9, EPB41L4B, CYP4F62P, RP11-419C19.1, FOXD4L4, FOXA1, FSCN2, RP11-498E11.2, NF1P2, MAPK6, AMACR, TMEFF2, RP11-448N11.1,
GLYATL1P4, SYNE4, OR8D1, RP1-206D15.5, CHRNA2, HMGN1P12, MTMR9, AC142525.1, RLN1, FAAH, TRGJP, RP11-346C16.6, WSB2, RWDD2A, RDH11, MAGEA2, FECH, OR13E1P, OR8G5, AC009237.2, DQX1, MAP9, GTF2IP6, TMEM52, OR52E8,
CHRNA9, MKRN2OS, RP11-758H6.1, CDRT15P10, RP11-533K9.3, UGT2B25P, RP4-620E11.4, SHROOM3, CARS1P2, ZNG1A, TTC12, POTEB, NTN3, MFSD6L, IDH1, RP11-142C4.4, FAM218A, CSAG4, CFAP77, IL1RAPL1, CTD-2195M15.1, BNIP3P8, CSPG5, GU182360.3, RP11-285M22.2,
GRHL2, ALDH6A1, EGF, MSMB, CTA-444M12.3, ART2P, RP1-207H1.2, HTR2C, PATE3, APPBP2, RP11-1084J3.3, AC018865.5, OR8B4, RP11-928F19.3, CDK19, NBEAP1, AMELX, DEGS1, ZSCAN23, OR8D2, FAR2P1, ZNF519P3, PKP3, KCNN2, PGAM1P4,
RAB6C, CTD-2265D6.2, GTF2H2, CYB5A, TMEM79, TRGJ1, TRGJ2, RP11-618I10.4, GAGE12H, HMGCR, BX072566.1, TCAF1, AC006028.11, ARG2, RP11-419C19.3, ATP5PDP1, VDAC2P1, MNMIP1, SETD7, BDP1, USP43, OR10D3, HERC3, C6orf52, FAM86MP,
GOLGA6L11P, OR7E96P, WBP1LP8, CDC42EP3P1, RP11-708J19.3, RP11-497H16.8, AARS1, OTUD7B, SLC7A13, WI2-2118C23.2, ERI2, TRIM36, KRT18, CDY4P, RP11-34H11.6, POTEF, RP11-241F15.10, SCOCP1, RP11-476J6.1, CIBAR2, AP1M2, GRK1, RP11-49I11.3, RP11-1J11.1, PTBP1P

Transcription factor: FOXD4L1 (forkhead box D4 like 1)
